Organism: Mus musculus
Source: miEAA, GO Annotations indirect mature

microRNAs (9):
mmu-miR-101a-3p, mmu-miR-1195, mmu-miR-1199-5p, mmu-miR-146a-5p, mmu-miR-1896, mmu-miR-216b-5p, mmu-miR-26b-5p, mmu-miR-3089-5p, mmu-miR-5135

microRNA set: prostaglandin secretion (GO:0032310)
